Organism: Caenorhabditis elegans
Source: WormCat

Genes (5):
- capg-1 (Condensin complex subunit capg-1)
- capg-2 (CAP-G condensin subunit)
- hcp-6 (Condensin-2 complex subunit hcp-6)
- kle-2 (Condensin-2 complex subunit kle-2)
- smc-4 (Structural maintenance of chromosomes protein 4)

Category: Cell cycle: chromosome dynamics: condensin
